Organism: Xenopus tropicalis
Source: Alliance of Genome Resources disease annotations
Evidence codes: IEA electronic annotation

Associated genes (8):
- snai2 (snail family transcriptional repressor 2): implicated via orthology, IEA based on Snai2 (Mmu)
- kitlg (KIT ligand): implicated via orthology, IEA based on KITLG (Hsa)
- pax3 (paired box 3): implicated via orthology, IEA based on PAX3 (Hsa)
- sox10 (SRY-box 10): implicated via orthology, IEA based on sox10 (Dre)
- mitf (melanocyte inducing transcription factor): implicated via orthology, IEA based on MITF (Hsa)
- edn3 (endothelin-3): implicated via orthology, IEA based on EDN3 (Hsa)
- ednrb (endothelin receptor type B): implicated via orthology, IEA based on EDNRB (Hsa)
- aebp2 (AE binding protein 2): implicated via orthology, IEA based on Aebp2 (Mmu)

Further genes annotated to more specific terms (2):
mpz, smoc1

Disease: Waardenburg syndrome
A syndrome characterized by varying degrees of deafness, minor defects in structures arising from the neural crest and pigmentation anomalies of the hair, the skin and/or the iris of both eyes.
Identifier: DOID:9258
Synonyms: Klein's syndrome; Klein Syndrome; van der Hoeve Halbertsona Waardenburg syndrome; Waardenburg's syndrome; White Forelock (Poliosis) Syndrome with Multiple Congenital Malformations
Parent terms: is a autosomal dominant disease; is a syndrome; is a Multiple Abnormalities
Child terms with annotated genes: ABCD syndrome (1); microphthalmia with limb anomalies (1); PCWH syndrome (2); Waardenburg syndrome type 1 (2); Waardenburg syndrome type 3 (1); Waardenburg Syndrome Type 2 (2); Waardenburg Syndrome Type 4 (3)
